# ZNF682 (zinc finger protein 682)

Organism: Homo sapiens
Source: ChEA3 tissue library, osteoblast
Content: genes co-expressed with the factor in samples of this tissue

Co-expressed genes (300):
SLC25A36, MFSD8, LMBRD2, DDHD2, RIOK3, CFAP44, TRPC1, ZNF700, OTUD3, STAC3, MTX3, RUFY2, FAM76B, GOLGA1, ANKMY2, CCSAP, AC069282.6, IQSEC1, ZNF441, RABGEF1, REV1, INSIG2, ASAP2, PDCD6IP, IARS2,
DMTF1, HS2ST1, PPP4R1L, NIPAL3, CCDC39, BTAF1, ZNF432, ZNF736, CLIP1, GMCL1, TTC13, ZNF721, SKIL, MARCHF7, RP11-30L15.4, FOXJ3, DCUN1D4, TUBGCP5, NKTR, NPIPB4, BMPR2, KLRA1P, RNPC3, FKTN, PGGT1B,
ZDHHC17, TARBP1, DIP2A, MYSM1, RBM26, KDM3A, LMLN, CTNNA1, PRSS53, SPRY3, CDC50A, FAM168A, TBC1D3B, FBXL17, ZFP90, ANAPC4, AC063976.7, GALNT7, ARL6, CCNT2, TMEM245, PAPPA2, CMTM4, SEC61A2, KCTD9,
PIGA, DOCK9, FSCN2, GOLGA8A, RP11-814E24.3, FAM199X, NR2C1, PTAR1, NEK7, LPCAT2, ARHGEF37, ZFP28, KCTD16, MARCHF1, SS18L1, GNRH1, POLI, UAP1, VPS13A, ZDHHC21, RFX7, RAD17, PPFIA4, KLHL12, ZFP62,
NR2C2, EGLN1, RPS18P9, PMEPA1, DOK3, KCNMA1, ODR4, RP11-61L23.2, BAG5, NHLRC3, IDS, KBTBD2, SPTAN1, PIGCP1, SOS2, TEK, PICALM, POMT1, OPN1SW, RCOR3, NHLRC2, JAM3, C8orf58, PHF10, ANKRD37,
TLR6, LANCL1, RNF38, KCNAB1, PAXBP1, PKN2, SMARCD3, RNF39, DHX32, UBA6, PDIK1L, ZNF404, PPIP5K1, DRC2, SPIN3, RPS6KB1, GGNBP2, B4GALT4, UGGT2, VLDLR, KIAA0232, AGL, CCDC183, TMEM87A, CACNB1,
HSD3B7, ABCA2, GRB14, EEF1AKMT3, MAP3K2, FSD1L, THUMPD2, CYP2E1, ARR3, FAM20B, RNF139, LPGAT1, ZNF12, ANXA1, SNRNP48, TMEM161B, MRPS31P5, BMI1, RNMT, CHIC1, SCAMP1, MEF2A, OGA, KDM7A, ESYT2,
SLC25A40, ZNF107, RGPD6, ARPC4-TTLL3, CDON, SMYD2, AKAP11, ZNF418, PCNX1, UBA5, ZNF44, AGAP9, GLG1, TMED10, BMP6, RP11-266K4.1, BHLHE40, ATF6, LUC7L2, DOCK5, CREB5, SEL1L, ZNF84, PCNX4, TMEM131,
ATRN, ALG10B, RP11-295P9.13, LNPK, PNMA2, CTBS, TM9SF2, TUFT1, YIPF6, SUCO, SNX14, RIC1, ITFG1, HCFC2, RPL5P30, CCPG1, DYNLT3, CLOCK, PPM1A, ZXDC, WNT9A, CPNE3, DPP8, TEX56P, FAM13B,
HEATR5B, PPIEL, PDZD4, ARFGEF3, SON, PGRMC2, NDFIP2, FAR1, ZNF800, ABCB10, SLC9A6, VDAC1P8, PLEC, DPY19L4, ATP7A, RALGAPB, ITGB6, AKAP10, CKB, ENO3, BPNT2, CASK, FUCA1, ATP11B, FAABTP,
CLTCL1, ITGB5, MSANTD2, PORCN, FCHO2, STX16-NPEPL1, FNBP4, TM9SF3, PHF7, RP13-33H18.1, ZNF655, KLC1, CLCN3, RAPGEF2, MXD1, RNF170, TMX3, SUN1, GFPT1, C22orf23, DAG1, NPEPPS, PREPL, GFRA1, TTC9,
PRPF39, OCLM, COBLL1, RNF19A, CCDC80, FGF2, FBXO28, LRRC39, SCAF11, TBC1D3P5, RP11-287D1.3, TGOLN2, BNIP3L, ECEL1, TMEM267, YTHDC2, KEL, AKTIP, CELF2, ZNF385B, GPATCH2L, MNMIP1, ZNF577, WDR26, WSB1
